PMC2850388__F7
Homo sapiens, Harmonizome dataset PFOCR Pathway Figure Associations 2023

Dkk4 and Eda Regulate Distinctive Developmental Mechanisms for Subtypes of Mouse Hair (Pathway Figure Optical Character Recognition, )

Study: PMC2850388
Link: https://pfocr.wikipathways.org/figures/PMC2850388__F7.html
Set type: pathway

Genes (8):
DKK1 SOX2 DKK4 LEF1 DKK2 SHH EDA SOX18
